Organism: Homo sapiens
Source: DIANA-TarBase v9

Targets supported by HITS-CLIP (301):
ABCF1, ACTN4, ADO, AGFG2, AGRN, AKT1S1, ANKHD1, ANKHD1-EIF4EBP3, ANKRD10, ANKRD50, ANXA5, ANXA7, AP3M2, ARAP2, ARF3, ARFGEF2, ARID1A, ARID2, ARL1, ARPC2, ARPP19, ARRDC3, ATAD2B, ATG101, ATP2A2,
ATXN7L3B, AVL9, BAHD1, BAMBI, BAZ1A, BBS5, BIRC6, BTBD3, BUB1B, C14orf119, CACNG4, CAP1, CAPN1, CASD1, CASKIN1, CCNE2, CDC42BPB, CELSR2, CHD8, CHP1, CKAP5, CLEC16A, CLK2, CNOT1, CNPY3,
COG8, COX7A2, CPSF6, CSDE1, CSTF3, CUX1, CWC22, DBN1, DDR1, DEK, DHX15, DIRAS1, DMTF1, DPF2, DSP, DST, DTYMK, DYNC1H1, EDC3, EEF1A2, EHD4, EIF3G, EIF3M, EIF4B, EIF4E2,
EIF4G2, EMC4, ENDOD1, ENSG00000258728, ENSG00000267561, ENSG00000267618, ENSG00000272822, ENSG00000285589, ENSG00000288710, ERBB2, EVPL, FAM120A, FBXO34, FN1, FNDC3A, FUS, GATA3, GCN1, GFPT1, GLG1, GNAS, GPATCH11, GPI, GSK3B, GSTP1,
H2BC6, H2BC7, HAPSTR1, HCFC1, HIKESHI, HIPK1, HLCS, HPCAL1, HS2ST1, HS6ST3, HUWE1, IER3IP1, IGSF3, INTS6, IQCH, IRS1, ITGAV, ITGB4, JUNB, KDM5B, KIF5B, KLF3, KLHDC2, KLHDC4, KLHL22,
KLHL24, KMT2A, KMT2D, KPNB1, KRT7, KYNU, LAMC1, LCMT1, LMNA, LONRF1, LOXL2, LRIG1, MAP1B, MAP2K3, MAP3K4, MAPRE1, MARCHF6, MARCKSL1, MAST4, MAT2A, MAZ, MBD6, MED13L, MED24, MIDEAS,
MLST8, MMP17, MMP2, MPHOSPH8, MRPL28, MT-ND5, MTMR14, MXI1, MYH9, MYL6, MYO10, MYO1C, MYOF, NAA10, NAA15, NAA25, NCOA2, NDUFB10, NEDD4, NFYA, NIBAN2, NKAPD1, NLN, NONO, NQO1,
NRARP, NRIP1, NRP1, NSD1, NT5C2, NT5DC3, NTAQ1, NUFIP2, NUTF2, PAF1, PDK3, PDLIM7, PDS5B, PEDS1, PHIP, PHLDA1, PI4KB, PICALM, PIEZO1, PLEC, PNRC2, POGK, POLE2, POLR1B, PPIP5K2,
PPP1CC, PPP1R10, PPP1R13B, PPP2CA, PPP2CB, PPP4R3A, PRICKLE2, PRKDC, PRNP, PSMC3, PSMC5, PSMD11, PSMD4, PTGFRN, PTPRU, R3HDM1, RAB11FIP2, RAB3GAP2, RAD1, RAD21, RASEF, RBBP7, RBM12, RBM17, RBM25,
RFFL, RHPN2, RNF114, RPF1, RPRD2, RPS3, RYK, SAMD8, SEPTIN11, SERPINE1, SIAH1, SLC19A2, SLTM, SLX4, SMC6, SMURF2, SPAG9, SPARC, SPATA2, SPIN1, SPOPL, SPTBN1, SREBF1, STC2, STK38L,
STRA6, SYNDIG1, SYNE2, TAOK3, TASOR, TBC1D9, TEF, TFAP2C, TFDP2, TGIF1, THBS1, TIAM1, TIGD7, TLE3, TM9SF3, TM9SF4, TNRC18, TOLLIP, TRIB1, TRIM41, TRIO, TRIR, TRRAP, TUBGCP6, TULP3,
TXNIP, UBR4, UGGT1, USO1, USP32, USP34, USP9X, UTP20, VPS11, VTI1A, WDR73, WDR83OS, WTAP, XBP1, XPO1, XPO5, XRCC5, XRN2, YLPM1, YTHDF2, YWHAQ, ZCCHC3, ZDHHC7, ZFAND3, ZHX1,
ZNF592

Targets supported by HITS-CLIP, PAR-CLIP (6):
- NCBP2 (nuclear cap binding protein subunit 2)
- MASTL (microtubule associated serine/threonine kinase like)
- ZCCHC10 (zinc finger CCHC-type containing 10)
- NAA50 (N-alpha-acetyltransferase 50, NatE catalytic subunit)
- ADAR (adenosine deaminase RNA specific)
- EEF2 (eukaryotic translation elongation factor 2)

Targets supported by PAR-CLIP (41):
- ACP3 (acid phosphatase 3)
- ANKIB1 (ankyrin repeat and IBR domain containing 1)
- C1orf216 (chromosome 1 open reading frame 216)
- CCNT2 (cyclin T2)
- CCT5 (chaperonin containing TCP1 subunit 5)
- CDK14 (cyclin dependent kinase 14)
- CNKSR2 (connector enhancer of kinase suppressor of Ras 2)
- DCTN2 (dynactin subunit 2)
- DDA1 (DET1 and DDB1 associated 1)
- EED (embryonic ectoderm development)
- EIF4A2 (eukaryotic translation initiation factor 4A2)
- EIF4G1 (eukaryotic translation initiation factor 4 gamma 1)
- ETS1 (ETS proto-oncogene 1, transcription factor)
- EZR (ezrin)
- FBXO21 (F-box protein 21)
- FHL1 (four and a half LIM domains 1)
- FOXP1 (forkhead box P1)
- GTPBP4 (GTP binding protein 4)
- HDGF (heparin binding growth factor)
- HMGB1 (high mobility group box 1)
- HNRNPD (heterogeneous nuclear ribonucleoprotein D)
- HNRNPF (heterogeneous nuclear ribonucleoprotein F)
- HSPA8 (heat shock protein family A (Hsp70) member 8)
- LSM14A (LSM14A mRNA processing body assembly factor)
- MKNK2 (MAPK interacting serine/threonine kinase 2)
- PPIE (peptidylprolyl isomerase E)
- PUM2 (pumilio RNA binding family member 2)
- RPL28 (ribosomal protein L28)
- RPS25 (ribosomal protein S25)
- SERTAD2 (SERTA domain containing 2)
- SF3A1 (splicing factor 3a subunit 1)
- SF3B2 (splicing factor 3b subunit 2)
- SLC25A3 (solute carrier family 25 member 3)
- SLC7A6OS (solute carrier family 7 member 6 opposite strand)
- TAF7 (TATA-box binding protein associated factor 7)
- TPX2 (TPX2 microtubule nucleation factor)
- TTN (titin)
- UBN1 (ubinuclein 1)
- USP45 (ubiquitin specific peptidase 45)
- WDR33 (WD repeat domain 33)
- ZBED8 (zinc finger BED-type containing 8)

microRNA: hsa-miR-3909
